Organism: Mus musculus
Source: Gene Ontology annotations
Aspect: biological process
Evidence codes: IBA biological aspect of ancestor; IDA direct assay; IEA electronic annotation; IMP mutant phenotype; ISO sequence orthology

Genes annotated directly (1):
- Ggt5 (gamma-glutamyltransferase 5): acts upstream of or within, IMP PMID:12163373; IDA PMID:9774450 | involved in, IBA; IEA; ISO

GO term: leukotriene D4 biosynthetic process
The chemical reactions and pathways resulting in the formation of leukotriene D4.
Identifier: GO:1901750
Synonyms: leukotriene D4 anabolism; leukotriene D4 biosynthesis; leukotriene D4 formation; leukotriene D4 synthesis
Parent terms: is a leukotriene biosynthetic process; is a sulfur compound biosynthetic process; is a fatty acid derivative biosynthetic process
